microRNA set: AAGAUCU
Species: Homo sapiens
Database: miEAA, miRBase Seed family mature

microRNAs (1):
- hsa-miR-3156-5p
